# ray tips swollen

Organism: Caenorhabditis elegans
Source: WormBase phenotype annotations

The extreme ends of any of the finger-like sensory sensilla that project from the tail and embed in the male fan appear bloated or distended.

Genes whose perturbation gives this phenotype (5):
- col-34 (Cuticle collagen 34): (allele) WBPaper00001328
- mab-7 (Protein male abnormal 7): (allele) WB:WBVar00144142
- ram-1: (allele) WBPaper00001328
- ram-2 (Nematode cuticle collagen N-terminal domain-containing protein): (allele) WBPaper00001328
- ram-5 (ZP domain-containing protein): (allele) WBPaper00001328

Identifier: WBPhenotype:0000285
Parent terms: is a male ray morphology variant
